Organism: Homo sapiens
Source: Enrichr library Rummagene kinases
Set type: gene sets mined from supplementary tables of open-access papers
Resource: https://rummagene.com/

Genes (428):
TXNDC15 COPB2 CD38 MKI67 IGLL1 DERL2 MUC5B DNAJC1 ADGRB1 CALML4 CENPU NHERF1 TP63 FEN1 PAM CENPN CHAC1 ATP11A PHGDH HSPA5 ASPM CYP26A1 ST3GAL6 SLFN12L PREB
CRB1 ATP2A2 AMOTL2 NUCB2 SERPINF1 FKBP2 PDXK CDC42BPA B9D1 CD300A SPCS3 TMEM258 ITM2C SIL1 CA6 SLC16A1 DENND1B NEUROG3 AQP3 SLC1A7 INPP4A FAM149A LMAN1 KIR2DL4 HDLBP
LAX1 FUT8 EFS MYCBP XBP1 NAT8 VEGFA TK1 CCNC PGM3 BMP8B KIR2DL1 TYMS IL6ST IL6R CADM1 SLFN12 YIPF2 BIRC5 NAT2 TNFRSF17 NDUFB6 RGS13 ELL2 CD59
CALU TMEM208 SEC61A1 COL9A3 KCNN3 DOK4 PYCR3 LIME1 CHST12 ALG5 VDR HSD17B8 MAN1A1 SEC61B HPGD NEK2 PCLAF PSMA3 CKAP4 ASIC1 GOLT1B PTTG1 COX7A2 GSPT1 FAAH
FABP5P3 GFI1 HMGN5 CDKN3 CLIC3 HYOU1 POGLUT2 PKP4 SRM SDF2L1 MYO1D PCDHGA3 MELK CYP11B1 GMPPA TMED5 SULT1C2 EDEM2 MANF ITGB1BP1 HMMR BAZ1B PDIA4 SEL1L CADM3
UGGT2 BMP8A SAR1B CEP55 CFLAR KIR2DP1 GADD45A CD6 NEU1 KIR2DS3 CASP3 IGF1 TECR IGLL5 CD320 ESR1 DERL1 ITGA6 ALG9 TXNDC5 GRIK1 COPA STT3A SDC1 LMAN2
CDCA3 CENPE TIMM44 MANEA CCNE2 TRIP13 CLINT1 OGT CSH1 PPIB RGS16 TRAT1 C1GALT1C1 NPM1 RBM47 CCNA2 CTNNAL1 TIMM17A COX7A2P2 TRIB1 ANG CCNB2 GGH B4GALT3 CDC25A
RRM2 XCL1 KCNJ5 KIFC1 MGAT2 GMNN DDOST SLC31A2 FDX1 KIR2DS5 EDEM3 MBNL2 SLC16A6 MTNR1A MCM3AP ERCC6L R3HCC1 P4HB UCK2 FABP5 NES SELPLG LGALS3 MCUR1 NAT8B
SPATS2 FKBP11 PTTG3P TRIP6 KLF10 CDR2 TRAM1 KDELR2 MRPL22 NT5DC2 MPHOSPH9 CNPY2 SEC24D XCL2 ARL1 PYCR1 PLPBP NCAPG DLGAP5 WARS1 BSCL2 CHPF TIMM8B IQSEC2 SAR1A
LAP3 ODR4 SLCO3A1 HSPA13 PDE1A SSR4 KCNK12 PPA1 SEC13 CNKSR1 TMED2 LZTS1 TMBIM6 GALNT2 MAP2K6 CAV1 CDC20 FBXO5 SLC35B1 SLC7A11 UAP1 KIF20A SEC24A SLCO4A1 SMAD6
SEC23B KIR3DL1 GNAS SLAMF7 NANS GPLD1 WIPI1 MAST1 HSP90B2P PSMC2 NME1 TST PDIA2 H2AC8 GC CYP2E1 BCAN BUB1 SEC61G CSHL1 LDLRAD4 CSF2RB IL1R1 IQGAP2 BIK
RRBP1 HSD11B2 SGK1 TPST2 KIR3DL3 DCPS E2F8 NAT1 ZNF593 RWDD2A AHCYL2 DSTN BUB1B ZMYM2 TRAC TM9SF1 STARD5 APOA4 GSC2 PRDM1 SLCO2B1 ARF4 FAXDC2 IFNAR2 H2AC4
TMEM184B KIR2DS1 RAB27A AGK TIMP2 SLC7A5 IDH2 KLK11 SEPTIN10 PMM2 SLC1A4 SRP19 SLC27A2 SEC14L1 KLKB1 ATP1A2 TMED10 MYDGF GPR15 NCOA3 GMPPB GAS6 KIR3DL2 SPCS1 OGFOD3
AURKA MORF4L2 LRRC59 CSNK1E SSR1 CITED2 UCHL1 ADCYAP1 GAB1 KIR2DS4 ATF5 PDIA6 SLC19A1 H2AX FNDC3B KIR2DL5A CDC6 CYP11B2 SCUBE3 EXT1 ZWINT JCHAIN ESPL1 CEP97 TRA
SPCS2 SEMA4A PDK1 CCNB1 GH2 CSH2 COX11 POU6F2 MTRR GH1 CD27 KIR2DL5B NSD2 TLX3 KIR3DP1 IRF4 CHEK1 CDKN2C GCSH HPX MIF GPRC5D SSR3 PRDX4 SPINK5
PCSK4 HIBCH HRH1 PPCDC EXOSC4 MCM10 CALR PARP2 TUBG1 UQCRB UBE2C FAR2 ERAP1 DRD4 TPTEP2-CSNK1E RPN1 ST6GALNAC4 TSHR TPP2 KIR3DS1 GLRX5 DNAJC3 ARHGEF40 NUSAP1 KIR2DS2
KIR2DL2 ADA CCND2 CHST2 PTTG2 RS1 TBL2 TXN SEPTIN4 LSR FZD7 RAPGEF2 PTPRD TRAM2 ANKS1B CCR10 PIK3CG PERP MLEC TIMP4 SPRR1A PAK5 CRELD2 MAPKAPK5 RPN2
HJURP HSP90B1 KIR2DL3

Set: PMC6610624-41598 2019 45989 MOESM3 ESM.xlsx-PC Up-AAK1 AAK1
Study: PMC6610624
